Organism: Mus musculus
Source: Gene Ontology annotations (part 6 of 7)
Aspect: cellular component
Further genes annotated only to more specific terms: 5237
Evidence codes: EXP inferred from experiment; HDA high-throughput direct assay; IBA biological aspect of ancestor; IC inferred by curator; IDA direct assay; IEA electronic annotation; IGI genetic interaction; IMP mutant phenotype; IPI physical interaction; ISA sequence alignment; ISO sequence orthology; ISS sequence or structural similarity; NAS non-traceable author statement; TAS traceable author statement

Genes annotated directly, continued:
- Sox4: is active in, IDA PMID:26802803 | located in, ISS; IEA; ISO
- Pard3 (par-3 family cell polarity regulator): located in, IDA (part of primary oocyte) PMID:15766746; IEA
- Trappc6a: located in, NAS PMID:27066478
- Anxa2: is active in, IBA | located in, IDA PMID:15078881; IEA; ISO
- Dntt: located in, EXP PMID:7556063; IEA
- Nrg1: located in, IDA PMID:9789034
- Pabpn1l: is active in, IBA | located in, IDA PMID:32558204; ISS; IEA; ISA PMID:15083517
- Bc1: located in, IDA PMID:2426405
- Daxx: located in, EXP PMID:10684855; IEA; ISO
- Prkaa1: is active in, IBA; ISO | located in, IDA PMID:18381428; IDA (part of striatum) PMID:21768291; ISS; IEA; 1 more
- Glis2: located in, IDA PMID:17344476; IEA
- Senp7: is active in, IDA PMID:28095500; IBA | located in, IEA
- Ldhc: located in, IDA (part of germ cell) PMID:18367675; IEA
- Col1a1: located in, IDA (part of hepatic stellate cell) PMID:29636669; IDA (part of fibroblast; part of tooth) PMID:8018053
- Zfp706: located in, IDA PMID:24412312; IEA
- Marcks: is active in, IBA | located in, IDA (part of oocyte) PMID:15766745; EXP PMID:30185885; EXP PMID:30655546; IEA; 1 more
- Snrpd1: located in, IDA PMID:15369763
- Paip2 (polyadenylate-binding protein-interacting protein 2): is active in, IBA | located in, IDA (part of male germ cell) PMID:20739757; IEA; ISO
- Mapre2: located in, EXP PMID:35398309; IEA
- Cep290: located in, EXP PMID:16682973; IEA; ISO
- Tsx: located in, IDA PMID:21539824; IDA (part of male germ cell) PMID:9882475
- Rnf220: located in, IDA PMID:20170641; IEA; ISO
- Zfp748: located in, IDA PMID:15469996
- Igbp1: located in, IDA PMID:11806752; IEA
- Tmsb10: located in, IC PMID:8925915
- Abca17: located in, EXP PMID:22237709; IEA
- Slc46a1: located in, IDA PMID:16143108; IEA
- Gab1: is active in, IBA | located in, IDA (part of early embryonic cell (metazoa); part of embryo) PMID:15736129
- Sting1: located in, IDA PMID:24560620
- Tsnaxip1: is active in, IBA | located in, IDA PMID:12036294
- Crabp1: located in, IDA (part of amacrine cell) PMID:19389377; IEA
- Prkcq: located in, IDA PMID:12618484; IDA (part of CD4-positive, alpha-beta T cell) PMID:12867038; IEA
- Scrg1: located in, IDA PMID:14622145
- Nfe2l1: located in, EXP PMID:23144760; IEA
- Oxt: located in, IDA (part of neuron) PMID:12383972
- Ncoa2: located in, IDA PMID:11675124
- Calca: located in, IDA (part of neuron; part of spinal component of peripheral nervous system) PMID:11551509; IDA (part of neuroendocrine cell; part of lung) PMID:9271704; IDA (part of neuron; part of lung) PMID:9271704; ISO
- Trim29 (tripartite motif-containing 29): located in, IDA PMID:11331580; IEA
- Ephb1: located in, IDA PMID:12093895
- Mtf1: located in, IDA PMID:24529376; IEA
- Ttll6: located in, EXP PMID:26829768; IEA
- Rpl29: located in, IDA PMID:36517592; NAS PMID:36517592; IEA; ISO
- Bcl2: is active in, IDA (part of hepatocyte) PMID:36812915 | located in, IDA PMID:29020630; IDA (part of Purkinje cell; part of cerebellum) PMID:7563251; IDA (part of pyramidal neuron; part of hippocampus) PMID:7675327; IDA (part of brain) PMID:8030757; 4 more
- Dis3l2: located in, IDA PMID:23594738; IDA PMID:25119025; ISS; IEA; 1 more
- Peg10: located in, IDA PMID:30951545; IEA; ISO
- Trappc11: located in, NAS PMID:27066478
- Loricrin: located in, ISO PMID:11698679
- Ppp1cb: is active in, IBA | located in, IDA PMID:21471512; IEA
- Tax1bp3 (Tax1 (human T cell leukemia virus type I) binding protein 3): located in, IDA PMID:12874278; IEA
- Zfp703: located in, IDA PMID:21317240; IEA; ISO
- Plekhm3: located in, IDA PMID:19028694; IEA
- Cthrc1: is active in, IBA | located in, IDA (part of vascular associated smooth muscle cell; part of carotid artery) PMID:18467647
- Wdr73: is active in, ISS; IEA; ISO | located in, ISS; IEA; ISO
- Oaz3: is active in, IBA | located in, IDA PMID:15642376; IEA
- Pja1 (praja ring finger ubiquitin ligase 1): is active in, IBA | located in, IDA (part of hepatocyte; part of liver) PMID:9393880; IEA
- Apex1: located in, IDA PMID:14594818; IEA; ISO
- Rps27a: located in, NAS PMID:25901680; IEA; ISO
- Mylk: is active in, IBA; ISO | located in, EXP PMID:11832329; IEA; ISO
- Blvra: is active in, IDA PMID:22042868 | located in, IEA
- Appl2: located in, IDA PMID:19661063; IDA PMID:25568335; IEA; ISO
- Jmjd8: is active in, IDA PMID:27199445 | located in, ISS; IEA; ISO
- Ca6: located in, IDA PMID:9858573
- Heyl: located in, IDA PMID:21290414
- Nfatc3: located in, IDA PMID:12091710; IDA PMID:14517551; IDA PMID:16260608; IDA PMID:21525433; 6 more
- Tjap1: located in, IDA PMID:22841714
- Sh3pxd2a: is active in, IBA | located in, IDA PMID:12615925; ISS; IEA
- Themis (thymocyte selection associated): is active in, IBA | located in, IDA PMID:19597497; IDA PMID:19597498; EXP PMID:19620281; IEA
- Mok: is active in, IBA | located in, EXP PMID:10421840; IEA
- Afg2a: is active in, IBA | located in, EXP PMID:10734318; ISS; IEA; ISO
- Trim14: is active in, IBA; IEA; ISO | located in, IEA; ISO
- Cavin2: is active in, IBA | located in, IEA; ISO PMID:18332105
- Klc1: is active in, IBA | located in, IDA PMID:16018997
- Dnmt3l: is active in, IBA | located in, IDA PMID:16543361
- Ubr5: is active in, ISS; IBA; ISO | located in, ISS; IEA
- Ophn1: is active in, IBA | located in, IDA PMID:21874017; IEA
- Spmap2: located in, TAS PMID:10747865
- Clmn: is active in, IBA | located in, IDA PMID:11386753; IEA
- Atp6v1e1: located in, IDA PMID:11872743
- Ifrd1: located in, IDA (part of myoblast) PMID:15743821; IDA (part of myotube) PMID:15743821
- Sf1: located in, ISS PMID:18559850
- Xbp1: located in, EXP PMID:16332684; IDA PMID:16332684; IDA PMID:21317886; IEA; 1 more
- Tpm4: located in, IDA (part of osteoclast) PMID:16765662
- Zfas1: located in, IDA (part of cardiac muscle cell) PMID:29475982; IEA
- Dppa3: located in, IDA (part of early embryonic cell (metazoa); part of 2-cell stage embryo) PMID:11900980; IDA (part of early embryonic cell (metazoa); part of compacted morula) PMID:11900980; IDA (part of primary oocyte) PMID:11900980; EXP PMID:12124616; 3 more
- Rnf2: is active in, IDA PMID:24980959 | located in, IEA
- Pkp3: is active in, IBA | located in, IDA PMID:27033150; IDA PMID:29678907; ISS; IEA; 1 more
- Cmah: is active in, IBA | located in, IDA PMID:7608218; IEA; ISO
- Palmd: is active in, IBA | located in, IDA PMID:16323283; ISO; IEA; ISO PMID:11707320
- Myh14: is active in, IBA | located in, IDA (part of neuron) PMID:15880105
- Orc4: is active in, IDA PMID:28230328
- Tesc: is active in, IBA | located in, IDA PMID:14661968; IDA PMID:19345287; IEA; ISO
- Fbxw2: located in, IDA PMID:11735228
- Afdn: located in, IDA PMID:15509704; IDA PMID:22027834; IEA
- Slirp: located in, IDA PMID:23976951
- Nr0b1: is active in, IBA | located in, IDA (part of Rathke's pouch) PMID:12610109; IDA (part of inner cell mass) PMID:14678822; IDA (part of trophectoderm) PMID:14678822; IDA (part of 4-8 cell stage embryo) PMID:16466956; 5 more
- Fxr1: is active in, IDA (part of spermatid) PMID:35951695; IEA; ISO | located in, IDA PMID:15548538; IDA (part of cell of skeletal muscle) PMID:11178106; IEA; ISO
- Nexmif: located in, EXP PMID:22531377; IEA
- Nfkbia: is active in, ISO | located in, IDA PMID:11799106; IDA (part of T cell) PMID:21874024; ISS; IEA; 1 more
- Rap1gap2: located in, IDA PMID:22732430; IEA
- Th: is active in, IBA | located in, IDA (part of dopaminergic neuron; part of substantia nigra) PMID:10707987; ISS; IEA; ISO
- Foxo6: located in, IDA PMID:12857750; IEA
- Mov10l1: located in, EXP PMID:11854500; EXP PMID:20534472; EXP PMID:23166510; IEA
- Mdm2: is active in, IBA | located in, IDA PMID:14767071; EXP PMID:15195100; IDA (part of extraembryonic component) PMID:19090619; IEA; 1 more
- Inpp5k: located in, IDA (part of epithelial cell of proximal tubule; part of outer medullary collecting duct) PMID:21938401; ISS; IEA; ISO
- Cyba: located in, IDA PMID:15850784
- Dazap1: located in, IDA PMID:11604102; IDA (part of spermatocyte) PMID:12185095; IDA (part of spermatid) PMID:12185095; IDA PMID:15081113; 2 more
- Gspt2: located in, NAS PMID:16777602; IEA
- Chil4: located in, IDA (part of immature neutrophil; part of bone marrow) PMID:15148607; IDA (part of spleen) PMID:15148607; IDA PMID:16966459; IEA
- Iqgap1: located in, IDA PMID:14516655; IDA (part of mammary gland epithelial cell) PMID:18604197; EXP PMID:20883816; IDA PMID:24841562; 2 more
- Krt8: located in, EXP PMID:9864371; IEA; ISO
- Rnf8: located in, IDA PMID:28552346; IEA
- Map2k2: located in, EXP PMID:10409742; IDA PMID:23920377; IEA; ISO
- Gdap1: located in, EXP PMID:16172208; IEA
- Fnbp1l: located in, IEA; ISO PMID:22684256
- Hikeshi: located in, IDA (part of club cell; part of heart) PMID:16157679; IDA (part of club cell; part of lung) PMID:16157679; IEA
- Acta1: located in, ISS (part of mesenchymal stem cell)
- Skap2 (src family associated phosphoprotein 2): is active in, IBA | located in, IDA PMID:11063873; IEA
- Rab24: located in, IDA PMID:31496367; IEA
- Carm1: located in, EXP PMID:11713257; EXP PMID:19843527; EXP PMID:30366907; IEA; 1 more
- Slc23a2: located in, IDA PMID:18668520; ISO; IEA
- Eif4ebp2: is active in, IEA; ISO | located in, EXP PMID:18515545; IEA
- Nmt1: located in, TAS PMID:9506952; ISS; IEA; ISO
- Sult4a1: is active in, IBA | located in, TAS PMID:12039030; IEA
- Hipk2: is active in, IBA | located in, IDA PMID:11078605; ISS; IEA; ISO
- Ptpre: located in, IDA PMID:18006633; IEA; ISO
- Klf4: located in, IDA PMID:24129709; IDA PMID:35922041; IEA
- Cd34: located in, IDA (part of endothelial cell; part of lung) PMID:17717145; IEA; ISO
- Ctnnd1: is active in, IBA; ISO | located in, EXP PMID:15138284; IDA PMID:17344476; IDA PMID:27375112; ISS; 2 more
- Grm5: located in, IDA PMID:12176012
- Ddx25: located in, IDA PMID:15096601; IDA PMID:16968703; IEA; ISO
- Rpl35a: located in, IDA PMID:36517592; NAS PMID:36517592; IEA; ISO
- Hhex: located in, IDA (part of epithelial cell; part of mammary gland epithelium) PMID:16854221; ISS; IEA; ISO
- Ppp4c: is active in, IBA | located in, IDA (part of liver) PMID:20876121; IEA
- Zic1: located in, IDA PMID:15207726; IEA
- Bcar3 (breast cancer anti-estrogen resistance 3): located in, EXP PMID:25499443; IEA
- Rps10: located in, NAS PMID:25901680; EXP PMID:36517592; IEA; ISO
- Pdpk1: located in, IDA PMID:12783890; EXP PMID:17371830; IEA; ISO
- Mapk3: is active in, IBA; IEA; ISO | located in, IDA PMID:11726647; IDA PMID:12223545; ISS; IEA; 1 more
- Klhdc1: is active in, ISS; IEA; ISO
- Faf1: located in, IDA (part of oocyte) PMID:11731229; IDA (part of egg cell) PMID:11731229; IDA (part of blastoderm cell) PMID:11731229; IEA
- Ube4a: is active in, IBA | located in, IDA PMID:11435423; IEA
- Fst: located in, IDA PMID:20032047
- Mbnl1: is active in, IBA | located in, IDA PMID:15830352; IDA (part of cell of skeletal muscle; part of skeletal musculature) PMID:16717059; IDA (part of heart) PMID:19075228; ISS; 2 more
- Fbxw11: is active in, IBA | located in, IDA PMID:11896578; EXP PMID:18782782; IDA PMID:18929646; IEA
- Plekhg5 (pleckstrin homology and RhoGEF domain containing G5): located in, IDA PMID:16467373; IDA PMID:21543326; IEA; ISO
- Dvl2: located in, IDA PMID:17244647; IDA PMID:17606995; IDA PMID:19465938; IDA PMID:23580654; 4 more
- Dab2ip: is active in, ISO | located in, IDA PMID:19948740; IDA PMID:23056358; ISS; IEA; 1 more
- Psrc1 (proline/serine-rich coiled-coil 1): located in, IDA PMID:10618717; IDA PMID:17310996; IEA
- U2af1l4: located in, EXP PMID:18460468; IEA
- Id2: colocalizes with, IEA; ISO | located in, IDA PMID:12878164; EXP PMID:15563451; IDA PMID:20861012; IDA (part of myelinating Schwann cell; part of sciatic nerve) PMID:9418957; 2 more
- Tmub1: located in, EXP PMID:16014383; EXP PMID:20582322; ISS; IEA; 1 more
- Ufsp2: located in, IDA PMID:21228277; IEA
- Pard6a: located in, IDA PMID:14685273; IEA
- Atp1a3: located in, IDA (part of blastoderm cell; part of embryo) PMID:10837135; IDA (part of blastoderm cell; part of compacted morula) PMID:10837135
- Pid1: is active in, IBA | located in, IDA PMID:16815647; IEA; ISO
- Oas1d: colocalizes with, ISO | located in, IDA (part of oocyte; part of ovary) PMID:15899864; IEA; ISO
- Prdm4: located in, IDA (part of cerebral cortex) PMID:23048031
- Otulin: is active in, IBA | located in, IDA PMID:23708998; IEA; ISO
- Rpl7a: located in, IDA PMID:36517592; NAS PMID:36517592; IEA; ISO
- Msi2: is active in, IBA | located in, IDA PMID:11588182; IEA
- Nox1 (NADPH oxidase 1): located in, IDA PMID:19471020
- Vps26b: located in, EXP PMID:16190980; IEA
- Chat: is active in, IBA | located in, IDA PMID:24462097
- Habp4: is active in, IBA | located in, IDA PMID:10887182; ISS; IEA; ISO; 1 more
- Shpk: located in, IDA PMID:22682222; IEA
- Ido2: is active in, IBA | located in, IDA PMID:17671174
- Zbp1: is active in, IBA | located in, EXP PMID:23283962; IDA PMID:28607035; IDA PMID:32200799; IDA PMID:32296175; 3 more
- Irf3: is active in, ISO | located in, EXP PMID:18851954; IDA PMID:18851954; IEA; ISO
- Lyar: located in, EXP PMID:24990247; IEA; ISO
- Srst: located in, IDA (part of heart) PMID:8019949; IDA (part of liver) PMID:8019949; IDA (part of brain) PMID:8019949
- Pelp1 (proline, glutamic acid and leucine rich protein 1): located in, EXP PMID:11481323; EXP PMID:22872859; IEA; ISO
- Stk31: located in, IDA (part of oocyte) PMID:26362258
- Slxl1: located in, IDA PMID:23028340
- Dnmt3a: is active in, IBA | located in, IDA (part of spermatogonium; part of germ cell of testis) PMID:15739230; IDA (part of oocyte; part of ovary) PMID:15739230; ISS; IEA; 1 more
- Rrp7a: located in, IDA PMID:23211737
- Mroh2b: is active in, IBA | located in, IDA PMID:27105888; IEA
- Fnip1: is active in, IBA | located in, IDA (part of B cell) PMID:22608497; IEA; ISO
- Rpl35: located in, IDA PMID:36517592; NAS PMID:36517592; IEA; ISO
- Ahsp: is active in, IBA | located in, IDA PMID:12066189; IEA
- Irs1 (insulin receptor substrate 1): located in, IDA PMID:12878164; ISS; IEA; ISO
- Fbxo5: is active in, IBA | located in, IDA PMID:15526037; IEA; ISO
- Dnai7: located in, IDA PMID:14583591; IEA
- Aicda: is active in, IBA | located in, EXP PMID:20507984; ISS; IEA; ISO
- Rnf135: is active in, IBA | located in, IC PMID:28469175; ISS; IEA; ISO
- Tmem50a: located in, IDA PMID:12459264; IEA
- Pik3r1: is active in, ISO | located in, IDA PMID:16043515; IEA; ISO
- Dcx: located in, IDA PMID:23447615; IDA (part of neuroblast (sensu Vertebrata)) PMID:25209608; IEA
- Fkrp: located in, EXP PMID:29416295; IEA
- Pdgfra: located in, IDA PMID:22027834; ISS; ISO
- Bag1 (BCL2-associated athanogene 1): is active in, IBA | located in, IDA PMID:9396724; IDA PMID:9679980; IDA (part of epidermis) PMID:9679980; IEA
- Rpl22: located in, EXP PMID:36517592; IEA; ISO; ISS PMID:8135813
- Lpin1: located in, EXP PMID:16049017; EXP PMID:19753306; EXP PMID:21397848; IDA PMID:19753306; 3 more | part of, IDA PMID:26475860
- Parp1 (poly (ADP-ribose) polymerase family, member 1): located in, IDA PMID:19470756; ISS; IEA; ISO
- Birc5: is active in, IBA | located in, IDA PMID:12679106; ISS; IEA; ISO
- Tpbg: located in, IDA PMID:15977177
- Pbxip1: is active in, IPI with Ctnnb1 PMID:30659184 | located in, IDA PMID:30659184
- Vsx2: located in, IDA PMID:15767664; IDA (part of retinal ganglion cell) PMID:19389377
- Gps1: located in, EXP PMID:17276034; IEA; ISO
- Phax (phosphorylated adaptor for RNA export): located in, IDA PMID:10786834; IEA; ISO
- St6galnac6: located in, IDA PMID:10702226; IEA
- Aatf: located in, IDA PMID:14627703; IEA; ISO
- Usp4: located in, EXP PMID:15494318; ISS; IEA; ISO
- Tor1a: located in, IDA PMID:11730696; IEA
- Wt1: located in, IDA (part of inner cell mass) PMID:14678822; IDA (part of trophectoderm) PMID:14678822; EXP PMID:14681305; IDA PMID:14681305; 1 more
- Ptpn22: is active in, IBA | located in, IDA PMID:10940933; IDA PMID:8890164; IEA; ISO
- Bmp15: located in, IDA (part of oocyte) PMID:19480014
- Cemip: located in, IDA (part of circulating fibrocyte; part of spiral ligament) PMID:18448257; IEA; ISO
- Epm2aip1: located in, IDA PMID:24142699
- Nt5c: located in, EXP PMID:10681516; IEA; ISO
- Mapkapk2: is active in, IBA | located in, IDA PMID:15538386; IDA PMID:9628873; IEA; ISO
- Gsk3b (glycogen synthase kinase 3 beta): is active in, IBA; ISO | located in, ISO; ISS; IEA
- Etl4 (enhancer trap locus 4): is active in, IBA | located in, IDA PMID:16204209; IEA
- Rpl3l: located in, NAS PMID:36517592
- Tead4: located in, IDA PMID:22529382
- Slc2a1: located in, IDA PMID:18668520; ISO; IEA
- Tppp: located in, IDA PMID:18028908; IEA; ISO
- F8a: located in, IDA PMID:11035034; IDA (part of CNS neuron (sensu Vertebrata)) PMID:23749422; IEA; ISO
- Blnk: is active in, IBA | located in, IDA PMID:15196959; IEA
- Mrtfb: located in, IDA PMID:15798203; ISO
- Ms4a3 (membrane-spanning 4-domains, subfamily A, member 3): located in, IDA (part of hematopoietic cell) PMID:15704002
- Nfatc2: is active in, IDA PMID:23259949 | located in, IDA PMID:12091710; IDA (part of hypothalamus) PMID:15319455; IDA PMID:21709260; IDA (part of mast cell) PMID:23219532; 4 more
- Stmn1: is active in, IBA | located in, IDA (part of early embryonic cell (metazoa); part of inner cell mass) PMID:10369391; IDA (part of oocyte) PMID:10369391
- Sspo: located in, IDA PMID:12909363
- Tfdp1: located in, IDA PMID:25940086; IEA; ISO
- Lpo: located in, IDA (part of epithelial cell of large intestine; part of colon) PMID:22343415; IEA
- Ahrr (aryl-hydrocarbon receptor repressor): located in, EXP PMID:9887096; IEA
- Tep1 (telomerase associated protein 1): located in, IEA; ISO PMID:7876352
- Als2: is active in, IBA | located in, IDA PMID:16085057; ISO; IEA
- Thsd1: located in, IDA PMID:16455951; IEA
- Bpi: located in, IDA (part of granulocyte; part of bone marrow) PMID:15590754
- Casp1: is active in, IDA PMID:21147462; ISO | located in, TAS PMID:15190255; NAS PMID:20351693; NAS PMID:25879281; NAS PMID:28263976; 2 more
- Wdr55 (WD repeat domain 55): located in, IMP PMID:18769712; IEA
- Ect2: located in, IDA PMID:17904126; IEA; ISO
- Cttn: located in, IDA PMID:12913069; IEA; ISO
- Synpo2: located in, EXP PMID:11673475; EXP PMID:17923693; IEA
- Fam89b: is active in, IBA | located in, IDA PMID:12646588; IEA
- Inpp5f: located in, IDA (part of cerebral cortex neuron) PMID:26203138
- Dvl1: colocalizes with, IDA PMID:12138115
- Ciapin1: is active in, IBA | located in, IDA PMID:14970183; IDA PMID:16957168; IEA; ISO
- Sesn3: located in, EXP PMID:25377878; ISS; IEA; ISO
- Edaradd: located in, NAS PMID:11780064; IEA
- Krt17: located in, IDA PMID:16702408; EXP PMID:16710422; IDA PMID:24084074; IEA
- Sftpc: is active in, IBA | located in, IDA PMID:24191021; IDA (part of epithelial cell; part of left lung rudiment epithelium) PMID:8813084; IDA (part of epithelial cell; part of right lung rudiment epithelium) PMID:8813084; IDA (part of epithelial cell; part of main bronchus epithelium) PMID:8813084
- Sox7: located in, IDA PMID:10320775; IEA; ISO
- Ncapd2: colocalizes with, ISO | located in, IEA
- Magel2: located in, IDA PMID:22208286; IEA
- Rbm45: located in, ISS; IEA; ISO; ISO PMID:12391198
- Zar1l: is active in, IBA | located in, IDA (part of primary oocyte) PMID:20014101
- Ccnb2 (cyclin B2): is active in, IBA | located in, IDA (existence overlaps meiotic G2 phase) PMID:23541922
- Samd5: located in, IDA PMID:28388653; IEA; ISO
- Rara: located in, EXP PMID:10660575; IDA PMID:12079996; IEA; ISO
- Rad9a: located in, IDA PMID:15983387
- Has1: located in, IEA | part of, IDA PMID:24057227
- Syt8 (synaptotagmin VIII): located in, IDA PMID:16386321; IEA
- Smc5: located in, IDA (part of embryonic stem cell; existence starts and ends during mitotic interphase) PMID:26919979
- Nphp4: part of, IDA PMID:21565611
- Dsc3: located in, IDA (part of oocyte; part of ovary) PMID:16418220; IEA
- Smad4: located in, IDA PMID:14691138; ISS; IEA; ISO
- Rps18 (ribosomal protein S18): located in, NAS PMID:25901680; EXP PMID:36517592; IEA; ISO
- Sin3b: located in, IDA (part of germ cell; part of gonad) PMID:16787967; IDA PMID:10620510
- Akap7 (A kinase anchor protein 7): located in, IDA PMID:12804576; IEA; ISO
- Ip6k1: is active in, IBA | located in, IDA PMID:11502751; IEA
- Gna13: is active in, IBA; ISO | located in, IDA (part of obsolete somatic cell) PMID:18703424; IDA (part of Leydig cell) PMID:18703424; IDA (part of renal tubule) PMID:18703424; IDA (part of choroid plexus) PMID:18703424; 3 more
- Gper1: located in, IDA PMID:21149639; IDA PMID:23871778; IEA; ISO
- Hif3a: located in, EXP PMID:21546903; EXP PMID:24092767; IDA PMID:21546903; IEA; 1 more
- Sash3: is active in, IBA | located in, IDA PMID:16227612
- Meiob: located in, IDA PMID:20339383; IEA; ISO
- Atp6v1b1: located in, IDA (part of epithelial cell) PMID:17392376; IEA
- Nlrp9b: is active in, IBA | located in, EXP PMID:26411641; IEA
- Tom1: located in, EXP PMID:25588840; ISS; IEA; ISO
- Lhb (luteinizing hormone beta): located in, IDA PMID:24739304
- Tbx2: located in, IDA PMID:18025091
- Lrrc34: located in, EXP PMID:24435972; EXP PMID:24991885; IEA
- Ly6k: located in, IDA (part of male germ cell) PMID:20920470; IEA; ISO
- Fam220a: located in, IDA PMID:23917203; IEA
- Pnn: located in, IDA (part of retinal rod cell; part of retina outer nuclear layer) PMID:16427813
- Gigyf2: located in, IDA (part of cerebral cortex; part of neuron) PMID:20670374
- Rgs16: located in, TAS PMID:11342430; ISO | part of, IEA
- Tor1b: located in, IDA PMID:11730696; IEA

Genes annotated directly: is active in, IBA (724):
3110040N11Rik, Aass, Acad10, Acad11, Acad12, Acadl, Acadm, Acbd5, Acmsd, Acot12, Acrv1, Actbl2, Acte1, Actg1, Adad1, Adarb1, Adarb2, Aga, Agbl1, Agbl2, Agbl3, Agbl4, Agfg1, Agfg2, AK157302,
Ak2, Ak3, Ak4, Ak7, Akap12, Akap3, Akap4, Akt1s1, Aldh3a2, Aldh3b2, Alkbh1, Ank3, Ankib1, Ankrd66, Anxa10, Anxa13, Anxa5, Anxa7, Anxa8, Anxa9, Apba2, Apba3, Apobec2, Araf, Arel1,
Arf1, Arf2, Arf3, Arg2, Arhgap12, Arhgap28, Arhgap39, Arhgap40, Arhgap8, Arhgef17, Arhgef6, Arhgef7, Arl11, Arl14, Arl5a, Arl5b, Arl5c, Arpc2, Arrdc1, Arrdc2, Arrdc4, Arrdc5, Atp5if1, Atrn, Avl9,
Azin1, Bmp2k, Bnipl, Bora, Brinp2, Brinp3, Bsdc1, Btbd9, Btg2, Btg4, Ca13, Ca5a, Ca5b, Cactin, Calm4, Calml3, Calml4, Camk2b, Camk2g, Camkv, Cap2, Capn10, Capn11, Capn12, Capn13,
Capn15, Capn5, Capn6, Card10, Cars2, Casp12, Cast, Cat, Ccdc88a, Ccin, Ccna1, Ccnb3, Ccne1, Ccne2, Ccnf, Ccng1, Ccni, Ccnj, Ccnjl, Ccr1, Ccr1l1, Ccr3, Ccr5, Ccrl2, Cdc14a,
Cdc14b, Cdca4, Cdh3, Cdk15, Cdk17, Cdk18, Cdk2ap1, Cdkn3, Cfl2, Chac1, Chac2, Chek2, Chka, Chkb, Cirop, Clpb, Cmpk2, Cmtr1, Cnr1, Cnr2, Cpox, Cps1, Crkl, Csrp1, Csrp2,
Cst3, Cst5, Ctnnd2, Cul2, Cyp2a12, Cyp2a4, Cyp2a5, Cyp2ab1, Cyp2b10, Cyp2b19, Cyp2b23, Cyp2b9, Cyp2c23, Cyp2c29, Cyp2c37, Cyp2c38, Cyp2c39, Cyp2c40, Cyp2c50, Cyp2c54, Cyp2c55, Cyp2c68, Cyp2c69, Cyp2c70, Cyp2e1,
Cyp2f2, Cyp2j12, Cyp2j5, Cyp2j6, Cyp2j7, Cyp2j8, Cyp2r1, Cyp2s1, Cyp2t4, Cyp2u1, Cyp2w1, Dact2, Dcaf5, Dcaf6, Dcaf8l, Dck, Dclk1, Dclk2, Dcp2, Dctd, Dctn2, Dcun1d4, Dcun1d5, Ddhd2, Ddi1,
Ddi2, Ddx17, Dennd11, Dhps, Dmac2l, Dmgdh, Dna2, Dnajc6, Dnm1, Dock2, Dock4, Dph7, Dtymk, Dusp13b, Dusp2, Dusp23, Dusp4, Dusp5, Dynlrb2, Dynlt2a1, Dynlt2b, Dynlt5, Dzip1l, Ecpas, Efcab11,
Efs, Egln2, Ehd1, Ehd2, Ehd4, Eif1ad11, Eif1ad12, Eif1ad13, Eif1ad14, Eif1ad15, Eif1ad16, Eif1ad17, Eif1ad18, Eif1ad19, Eif1ad4, Entpd5, Entpd6, Epg5, Eps15l1, Etnk2, Evpl, Exd2, Fbxo25, Fbxo3, Fbxo48,
Fbxw24, Fbxw25, Fbxw27, Fbxw28, Fcho1, Fcho2, Fdxacb1, Fez2, Fgd4, Fgd5, Fgf10, Fgf11, Fgf12, Fgf14, Fgf15, Fgf16, Fgf17, Fgf2, Fgf20, Fgf21, Fgf22, Fgf23, Fgf4, Fgf5, Fgf6,
Fgf7, Fgf8, Fgf9, Fggy, Fhod3, Fign, Fignl2, Fnta, Foxred1, Fryl, Frzb, Fscn2, Fthl17b, Fthl17c, Fthl17e, Ftmt, Fubp1, Gab3, Gadl1, Gak, Galt, Gamt, Gatd1, Gbe1, Ghdc,
Glmn, Gm14137, Gm17949, Gm5157, Gm5890, Gm6176, Gm6882, Gna14, Gna15, Gnal, Gnao1, Gnaq, Gnat1, Gnat2, Gnaz, Gnb1, Gnb2, Gnb3, Gnb4, Gnb5, Gpr119, Gpr12, Gpr3, Gpr6, Grap,
Grk1, Grk6, Grtp1, Gsk3a, Gstt2, Gtpbp6, Guk1, Haspin, Hdc, Hddc2, Hdhd2, Herc4, Hmbs, Hnrnpm, Hps5, Hsd3b1, Hsd3b2, Hsd3b3, Hsd3b4, Hsd3b5, Hsd3b6, Hsd3b9, Hspa13, Hspa14, Hspa1l,
Hspa2, Hunk, Inpp5b, Ip6k2, Ipmk, Ipp, Iqank1, Iqce, Irak2, Isca1, Isoc1, Itpk1, Itpka, Jmy, Kbtbd12, Kbtbd3, Kbtbd6, Kbtbd7, Kbtbd8, Kctd2, Kif12, Kif17, Kif19a, Kif19b, Kif1a,
Kif1b, Kif1c, Kif20a, Kif21a, Kif21b, Kif22, Kif23, Kif27, Kif28, Kif2b, Kif2c, Kif3a, Kif6, Kif7, Kif9, Kifc1, Kifc2, Kifc5b, Klc4, Klhl11, Klhl12, Klhl17, Klhl18, Klhl21, Klhl23,
Klhl28, Klhl29, Klhl3, Klhl30, Klhl35, Klhl38, Klhl4, Klhl8, Ky, Lgals12, Lgsn, Lims1, Lims2, Lipt1, Lix1, Lix1l, Lpar1, Lpar2, Lpar3, Lrguk, Lrrc75a, Lrrc8a, Magi3, Mak, Map3k11,
Map3k21, Map3k9, Map4k1, Map4k3, Mapk13, Marchf1, Marchf8, Marcksl1, Marf1, Mc1r, Mc2r, Mc3r, Mc4r, Mc5r, Mdh2, Mios, Mknk1, Mob3a, Mob3b, Mob3c, Mpv17, Mroh6, Mroh9, Msrb2, Msrb3,
Mt4, Mthfsd, Mtif2, Mtmr4, Myef2, Myg1, Myh1, Myh11, Myh13, Myh15, Myh2, Myh3, Myh4, Myh6, Myh7b, Myl10, Myl12b, Myl2, Myl7, Myl9, Mylk4, Mylpf, Myo15a, Myo19, Myo1f,
Myo1g, Myo1h, Myo7b, Naga, Napepld, Ndufa10, Nedd8, Neu1, Neu2, Neu3, Neu4, Nme4, Nmrk1, Nmrk2, Nova1, Nova2, Noxo1, Npm2, Npm3, Nppb, Nrip3, Ntmt1, Ntmt2, Nudcd2, Nudcd3,
Oaz2, Ocm, Oog2, Oog3, Opa1, Optn, Pabir2, Paip2b, Pald1, Parvb, Parvg, Pcf11, Pcmt1, Pcp4, Pcyt2, Pdcl2, Pde6d, Pdik1l, Pdpr, Pdxp, Pfdn1, Pfdn5, Pfdn6, Pfn2, Pfn3,
Pfn5, Pgp, Phf24, Phkg1, Phkg2, Pi4kb, Pih1d2, Pik3c2g, Pik3c3, Pim2, Pitpnb, Pitpnm2, Pitpnm3, Pkib, Pkig, Plaat5, Plk1, Polg2, Potefam3a, Pp2d1, Ppcs, Ppp1r16a, Ppp1r16b, Ppp1r1a, Ppp1r7,
Ppp2r1b, Ppp4r1, Pramel11, Pramel14, Pramel15, Pramel16, Pramel18, Pramel19, Pramel21, Pramel22, Pramel23, Pramel24, Pramel25, Pramel26, Pramel28, Pramel29, Pramel30, Pramel31, Pramel33, Pramel35, Pramel38, Pramel40, Pramel41, Pramel42, Pramel43,
Pramel44, Pramel45, Pramel46, Pramel47, Pramel51, Pramel53, Pramel7, Prkag1, Prkag2, Prkag3, Prps1, Prps1l3, Prps2, Prpsap1, Prpsap2, Psat1, Psmd12, Psmd14, Psph, Ptar1, Ptpdc1, Pttg1ip2, Pus3, Rcan2, Rcan3,
Rcbtb2, Recql, Recql5, Reps1, Rgs11, Rgs9, Rilp, Rilpl1, Rilpl2, Rnf13, Rnf133, Rnf146, Rnf148, Rnf149, Rnf150, Rnf19a, Rnf19b, Rnf215, Rpia, Rps6ka4, Rps6ka6, Rspry1, S100a10, S100g, S1pr1,
S1pr2, S1pr3, S1pr4, S1pr5, Sae1, Sardh, Scaf8, Sec14l3, Sec14l4, Senp6, Sh2d6, Sh2d7, Skor1, Smok3a, Smpd3, Snrpn, Sorbs1, Spata2l, Spem3, Spopl, Srsf10, Srsf4, Srsf6, Ssh3, Stk10,
Stk16, Stmn4, Stmnd1, Stox2, Styxl2, Suco, Sult2b1, Sult6b1, Syap1, Syne3, Synj1, Taok2, Tasp1, Tbc1d2b, Tbcel, Tbkbp1, Tdpoz9, Tesk2, Tex26, Themis3, Thnsl1, Tk2, Tln1, Tob2, Tprg1l,
Trex2, Trim39, Trim40, Trim54, Trim58, Trim60, Trim72, Trim75, Triml2, Trmt9b, Tsen2, Ttbk2, Tuba1a, Tuba1b, Tuba1c, Tuba4a, Tubal3, Tubb2a, Tubb2b, Tubb4b, Tubb6, Tube1, Tubg2, Txnrd2, Tyw2,
Tyw3, Uba1y, Uba3, Ube2d2a, Ube2d2b, Ube2d3, Ube2dnl1, Ube2dnl2, Ube2l6, Ubr1, Ubr2, Ubr3, Uck1, Uck2, Ufc1, Ulk2, Uxs1, Vwa8, Wdr7, Wdtc1, Wrn, Zfand1, Zfand2b, Zng1

Genes annotated directly: located in, ISO (274):
Fubp3 Cyp4a10 Ssbp2 Rpain Smarcd3 Paxx Dnaja3 Akr1cl Thoc2l Spopfm2 Ppp1r15a Drd4 Ces1a P2rx7 Tepsin Stxbp1 Ces1c Gstp3 Tpte Plekha7 Robo1 Cyp4a29 Abi2 Scart1 Pf4
Tmc6 Pabpc4 Vamp7 Atf7 Slc6a14 Brsk2 Sntb2 Fkbp1a Whr1 Gsdmc2 Vwa3b Sbp Mcm8 Cd1d1 Crhbp Cdc5lrt9 Dmbt1 Tnfrsf8 Zfp268 Slc52a3 Alyreffm1 Sytl2 Hsd17b13 Lmo3 Ifit3b
Gapdhrt2 Cyp4a12b Jak1 Eif2s3y Ercc1 Sall1 Mill2 Fgfr2 Zfp397 Cyb5r3 Gbp2b Aptx Morc2b Syne1 Cyp2d40 Mfn1 Dcaf4 Slc67a1 Synrg Gstp2 Gpbar1 Nr1h2 Eif4a3l2 Pnp Pnp2
Glud1 Bglap2 Cyp4a32 Pde9a Atp7b Ces1f Hat1 Lsm2 Vwf Acat3 Usp17lb Aqp7 Ces1b Vamp8 Cyp3a13 Tgm4 Akr1c12 Tnfsf13 Cabp1 Syne2 Cyp4f40 Eif2s3x Akr1c14 Ppargc1a Nudt6
Serpinb6d Zwint Cyp2d12 Pramel13 C1qtnf6 Add1 Polr3a Ube2v1 Npsr1 Serpinb9g Zfp689 Fpr2 Pibf1 Taf15 Arid4b Gsdmc3 Tmc8 Plscr1l1 Asb1 Pts Usp35 Nr1i2 Nr5a2 Reep1 Tcf12
Cep295 Itpkb Aoc2 Dhrs2 Trappc14 Dysf Clec7a Cdc5lrt8 Pcx Ces1d Dhx37 Bptf Myocd Slc17a3 Clcc1 Mocs1 Bglap3 Esx1 Kmt2e Ush1c Spib Bri3 Ercc6l2 Mzb1 Cyp4a31
Krr1 Serpinb9b Grsf1 Gon4l Tns1 Ifit1bl2 Akr1c20 Ces1e Akr1c6 Steap3 Grin2a Tlr2 Gsdmc4 Dnaaf6 Oprm1 Cyp4f15 Scart2 Rabl2 Duxf4 Chmp4b Sntg1 Naaa Fbxl19 Mier2 Lmo7
Tuft1 Map1a Eif4a3l1 Cyp4f14 Spink5 Cacna1c G6pdx Trim52 Lrrc32 Espn Pde7a Usp17ld Kdm5c Hps1 Alyreffm3 Pde4b Arfgef3 Mill1 Mdn1 Hrnr Mecr Nlrp2 Duxf3 Ckap5 Scnn1g
Faxdc2 Midn Gpbp1 Pex5 Xpa Sdf4 Sema6d Usp17la Dnase1 Foxm1 Dnaaf8 Cyp4a14 G6pd2 Snph Ltv1 Nt5dc2 Usp17le Krt80 Fh1 Serpinb9f Mmp3 Pdcd5 Gapdhrt Sharpin Prdx6b
Cyp4a30b Cfap74 Serpinb9d Sbpl Nsd2 Dnajb9 Vapb Mplkipl1 Grin2b Pin1rt1 Usp17lc Cyp4a12a Brcc3dc Akr1c19 Zfp64 Rad23a Akap6 Serpinb9e Pank2 Klk6 Peg12 Tmem72 Anp32b Kcnip2 Stx1b
Dkc1 Pirb Tktl2 Wdr1 Kif4 Zyg11b Ces1h Fpr3 Heca Snx1 Akr1c13 Gabrb3 Tmem41b Slc22a21 Snx3 Tslp Cacna1s Folh1 Ncam1 Sema6c Amot Csprs Pabpc6 Pfdn4

Genes annotated directly: located in, ISS; IEA; ISO (762):
Tppp3, Ubxn2a, Nuak1, G3bp2, Bub1b, Pla2g4a, Actr3, Septin2, Rnf114, Cabp4, Cops3, Nupr1, Abcf1, Cct2, Ube3d, Creb3, Cpq, Ptpn14, Ciao2b, Set, Bcas1, Fermt2, Hbs1l, Mettl21c, Mpp7,
Utp11, Srxn1, Fbxl15, Plcxd1, Dtx3l, Exoc3, Cox17, Erich3, Dsg1c, Armc1, Il36g, Ptf1a, Chp1, Zfp687, Pfn4, Prmt2, Sumo1, Il1f10, Rida, Ilf2, Spin4, Kcng3, Polr2a, Mettl21a, Cip2a,
Mfhas1, Pou2af3, Rtraf, Mcrip2, Shfl, Rxrg, Zfp574, Usp3, Pef1, Psmc2, Slfn14, Gpatch3, Banp, Bhlhe40, Ier5, Tns2, Naa20, Cav1, Adcy2, Bpifb3, Mmadhc, Meak7, Jpt2, Taf4b, Tmigd1,
Tmem86b, Prmt9, Marchf2, Nr4a2, Otud4, Tgm3, Ciao1, Alyref2, Litaf, Commd4, Pnkd, Exosc10, Dcps, Znrd2, Wdr37, Strada, Abcb1b, Ssu2, Fabp6, Ttc3, Pou4f3, Ankrd13b, Golga4, Fam98b, Armh3,
Gstm4, Fanci, Ccn3, Rfwd3, Alkbh6, Skic3, Ints11, Asb8, Lypd6, Cpne3, Pafah2, Trpv3, Ints9, Ncs1, Kif11, Ezhip, Ap1g1, Nudt21, Setd1a, Gca, Rbm47, Ppid, Phldb2, Pcbd1, Abhd8,
Iqsec1, Abce1, Smg7, Hnrnpa1, Cabs1, Inpp4a, Asb3, Fes, Spint2, Cdk11b, Rnf157, Sox30, Csk, Pthlh, Strip2, Spart, Plcxd3, Tmem8b, Gemin7, Tpr, Pip4k2c, Npat, Dazap2, Mitf, Adra1a,
Krt82, Eif1, Plod2, Tmem258, Tpt1, Shmt1, Rpusd4, Lmod3, Dis3l, Prkacb, Akap13, Apc2, Oasl1, Thoc2, Mms19, Scrib, Nrl, Vdr, Hint3, Mtmr14, Gnmt, Hdgfl2, Eef1akmt3, Gemin6, Iqschfp,
Colec10, Adra1b, Ifi35, Klhdc8b, Plekhm2, Il36a, Mon1b, Mettl16, Tango2, Inava, Tacc1, Ptov1, Bud23, Dsg1a, Smarcc1, Ints5, Hid1, Cops6, Slfn8, Wnt11, Cfap52, Dnai3, Gmnn, Ttll5, Cep55,
Rrm2, Ubac1, Tent4b, Mrto4, Brcc3, Septin8, Elp5, Magoh, Smg1, Fbxl17, Frmd6, Klhl22, Them4, Nrp1, Rab30, Ecrg4, Nherf1, Yod1, Pdzd11, Ddx41, Tmem18, Pfdn2, Mad2l2, Lbr, Sack1e,
Irf6, Lsm12, Rchy1, Pop7, Rragc, Rnf166, Spag5, Abcb4, Get3, Relt, Plin3, Rab1b, Rapgef2, Usp11, Pank4, Arhgap45, Rhebl1, Bmi1, Rhoa, Klk13, Rpap2, Cnot12, Flcn, Gtpbp4, Ndufa13,
Gpr88, Smg5, Sh3kbp1, Slu7, Cnot2, Spata13, Gopc, Prdm16, Khdc4, Exoc8, Mab21l2, Sesn1, Usp10, Nox4, Sike1, Dus1l, Usp13, Tent5b, Fyn, Nutm1, Akr1d1, Tprn, Hsd17b14, Prdx3, Mbip

GO term: cytoplasm
The contents of a cell excluding the plasma membrane and nucleus, but including other subcellular structures.
Identifier: GO:0005737
Parent terms: is a cellular anatomical structure; part of intracellular anatomical structure
Child terms with annotated genes: cytoplasmic ubiquitin ligase complex (18); protein phosphatase type 1 complex (22); cytoplasmic exosome (RNase complex) (14); cytoplasmic cyclin-dependent protein kinase holoenzyme complex (2); phagophore assembly site (38); polkadots (2); mitochondrion (1989); vacuole (755); endoplasmic reticulum (2084); endoplasmic reticulum-Golgi intermediate compartment (117); Golgi apparatus (1604); cytosol (4562); eukaryotic translation initiation factor 2 complex (6); eukaryotic translation initiation factor 2B complex (5); eukaryotic translation initiation factor 3 complex (15); eukaryotic translation elongation factor 1 complex (3); nascent polypeptide-associated complex (3); cytoplasmic microtubule (132); neurofilament (13); cell cortex (367); acetolactate synthase complex (1); phosphorylase kinase complex (5); protein farnesyltransferase complex (2); Rab-protein geranylgeranyltransferase complex (4); phenylalanine-tRNA ligase complex (2); sulfate adenylyltransferase complex (ATP) (1); eukaryotic translation initiation factor 4F complex (10); sarcoplasm (101); glutamate-cysteine ligase complex (2); translation release factor complex (3); membrane coat (102); SNARE complex (48); SCAR complex (11); PAN complex (2); cytoplasmic vesicle (2322); N-terminal protein acetyltransferase complex (11); G-protein beta/gamma-subunit complex (2); mitochondrial cloud (1); Atg12-Atg5-Atg16 complex (6); proteasome storage granule (2); methylosome (14); pICln-Sm protein complex (6); SMN-Sm protein complex (17); Scrib-APC-beta-catenin complex (3); keratohyalin granule (4); cytoplasmic ribonucleoprotein granule (275); UFD1-NPL4 complex (2); microbody (158); glycogen granule (8); RAVE complex (3); contractile muscle fiber (268); multi-eIF complex (2); translation initiation ternary complex (1); tricarboxylic acid cycle heteromeric enzyme complex (13); electron transfer flavoprotein complex (3); perinuclear region of cytoplasm (907); signal recognition particle (23); Ski complex (3); germ plasm (26); yolk (1)
